Organism: Rattus norvegicus
Source: miEAA, miRWalk GO mature

microRNAs (32):
rno-let-7a-5p, rno-let-7b, rno-let-7b-5p, rno-let-7c-5p, rno-let-7d-3p, rno-let-7i, rno-let-7i-5p, rno-miR-124-3p, rno-miR-129-5p, rno-miR-132-3p, rno-miR-138-5p, rno-miR-144-3p, rno-miR-15a-5p, rno-miR-16-5p, rno-miR-181a-5p, rno-miR-185-5p, rno-miR-21-5p, rno-miR-223-3p, rno-miR-23b-3p, rno-miR-29b-3p, rno-miR-30a-5p, rno-miR-30b-5p, rno-miR-30c-5p, rno-miR-30d-5p, rno-miR-30e-5p,
rno-miR-320-3p, rno-miR-322-5p, rno-miR-338-3p, rno-miR-382-5p, rno-miR-494-3p, rno-miR-92a-3p, rno-miR-98-5p

microRNA set: GO0019901 protein kinase binding
